# ABalppppapap

Organism: Caenorhabditis elegans
Source: WormBase anatomy annotations

embryonic cell

Genes expressed here (3):
- egl-18 (Putative transcription factor egl-18): WBPaper00004833
- elt-6 (Transcription factor elt-6): WBPaper00004833
- hcp-3 (Histone H3-like centromeric protein hcp-3): uncertain, WBPaper00005281

Identifier: WBbt:0006462
Parent terms: is a apoptotic cell; is a embryonic cell
